Organism: Homo sapiens
Source: GenCC gene-disease validity submissions

Genes (1):
- TP53RK (TP53 regulating kinase): limited (autosomal recessive, Ambry Genetics); strong (autosomal recessive, Labcorp Genetics (formerly Invitae)) PMID:124354 PMID:126234; strong (autosomal recessive, PanelApp Australia) PMID:28805828 PMID:30053862; strong (autosomal recessive, G2P) PMID:28805828 PMID:30053862

Disease: Galloway-Mowat syndrome 4
Identifier: MONDO:0033008
